# PCNA complex

Organism: Homo sapiens
Source: Gene Ontology annotations
Aspect: cellular component
Evidence codes: IBA biological aspect of ancestor; IDA direct assay; IPI physical interaction

A protein complex composed of three identical PCNA monomers, each comprising two similar domains, which are joined in a head-to-tail arrangement to form a homotrimer. Forms a ring-like structure in solution, with a central hole sufficiently large to accommodate the double helix of DNA. Originally characterized as a DNA sliding clamp for replicative DNA polymerases and as an essential component of the replisome, and has also been shown to be involved in other processes including Okazaki fragment processing, DNA repair, translesion DNA synthesis, DNA methylation, chromatin remodeling and cell cycle regulation.

Genes annotated directly (1):
- PCNA (proliferating cell nuclear antigen): part of, IPI PMID:15681588; IDA PMID:24939902; IBA

Identifier: GO:0043626
Synonyms: PCNA homotrimer; proliferating cell nuclear antigen complex
Parent terms: is a DNA polymerase processivity factor complex; is a nuclear protein-containing complex
